Relations of Homo sapiens CAMK2B in curated interaction databases, through Pathway Commons

CAMK2B interacts with ACOT7 (IntAct/BioGRID) [PMID 25416956, 32296183]; ACTN4 (BIND/BioGRID/HPRD) [PMID 11160423]; ACTR1A (BioGRID) [PMID 36736316]; AGPAT5 (BioGRID) [PMID 36736316]; ANGPTL7 (BioGRID) [PMID 33961781]; AP5B1 (IntAct/BioGRID) [PMID 25416956, 33961781]; ARMC1 (BioGRID) [PMID 26186194]; ARSA (IntAct/BioGRID) [PMID 32296183]; ASAH1 (BioGRID) [PMID 26186194]; ATXN1 (IntAct/BioGRID) [PMID 23275563]; BIRC3 (BioGRID) [PMID 30948266]; C20orf96 (BioGRID) [PMID 33961781]; C6orf141 (IntAct/BioGRID) [PMID 28514442, 33961781]; CALM1 (IntAct/DIP/BioGRID) [PMID 12810722, 20668654, 33961781, 35271311]; CALM2 (IntAct/DIP/BioGRID) [PMID 12810722, 20668654, 33961781, 35271311]; CALM3 (IntAct/DIP/BioGRID) [PMID 12810722, 20668654, 33961781, 35271311]; CAMK2A (IntAct/BioGRID/HPRD) [PMID 9115241, 17353931, 27173435, 29426014, 32296183, 32707033 and 1 more]; CAMK2D (IntAct/DIP/BioGRID/HPRD) [PMID 9115241, 16185778, 20668654, 28514442, 29426014, 32296183 and 2 more]; CAMK2G (IntAct/BioGRID/HPRD) [PMID 9115241, 32296183, 32707033, 33961781]; CAMK2N1 (BioGRID) [PMID 36736316]; CAMK2N2 (HPRD) [PMID 9724800]; CCM2L (IntAct/BioGRID) [PMID 25416956, 32296183]; CCT8L2 (BioGRID) [PMID 33961781]; CDC37 (IntAct/BioGRID) [PMID 32296183]; CIBAR2 (BioGRID) [PMID 36736316].
CAMK2B interacts with CLEC16A (BioGRID) [PMID 36538041]; COL4A3 (HPRD) [PMID 7758473]; COPS5 (BioGRID) [PMID 31950832]; CUL4A (BioGRID) [PMID 32235678]; DCAF6 (BioGRID) [PMID 36688959]; DGUOK (BioGRID) [PMID 26186194]; DNAAF2 (IntAct/BioGRID) [PMID 26186194, 28514442, 33961781]; DNAL4 (BioGRID) [PMID 33961781]; DUS1L (IntAct/BioGRID) [PMID 32296183]; DUS4L (BioGRID) [PMID 33961781]; EEF1AKMT2 (BioGRID) [PMID 33961781]; ELP3 (BioGRID) [PMID 33961781]; EPB41L4B (BioGRID) [PMID 33961781]; ETS1 (HPRD) [PMID 12475968]; FAM163B (BioGRID) [PMID 33961781]; FAM170A (BioGRID) [PMID 33961781]; FAM171A2 (BioGRID) [PMID 25416956]; FGR (IntAct/BioGRID) [PMID 32707033]; FMR1 (IntAct/BioGRID) [PMID 21653829]; FXR1 (IntAct/BioGRID) [PMID 21653829]; FXR2 (IntAct/BioGRID) [PMID 21653829]; GAPDH (HPRD) [PMID 15199064]; GOLGA6L2 (BioGRID) [PMID 33961781]; GPM6A (BioGRID) [PMID 33961781]; GRIN2A (HPRD) [PMID 12147342].
CAMK2B interacts with GRIN2B (HPRD) [PMID 16436603]; GTF2H4 (BioGRID) [PMID 36736316]; HAX1 (IntAct/BioGRID) [PMID 26186194, 28514442, 33961781]; HNRNPCL2 (BioGRID) [PMID 33961781]; HNRNPL (BioGRID) [PMID 28611215]; HSP90AA1 (BioGRID) [PMID 22939624]; HSP90AB1 (IntAct) [PMID 22939624]; HSPB8 (BioGRID) [PMID 33961781]; ITPKA (HPRD) [PMID 11468283]; ITPR2 (IntAct/BioGRID) [PMID 32707033]; ITPR3 (IntAct/BioGRID) [PMID 32707033]; ITPRID2 (IntAct/BioGRID) [PMID 32707033]; KRT86 (IntAct/BioGRID) [PMID 32296183]; KRTAP1-1 (IntAct/BioGRID) [PMID 32296183]; KRTAP10-11 (IntAct/BioGRID) [PMID 25416956]; KRTAP10-9 (BioGRID) [PMID 25416956]; KRTAP19-3 (IntAct/BioGRID) [PMID 32296183]; KRTAP19-5 (IntAct/BioGRID) [PMID 25416956]; KRTAP19-7 (IntAct/BioGRID) [PMID 25416956]; KRTAP6-2 (IntAct/BioGRID) [PMID 32296183]; KRTAP6-3 (BioGRID) [PMID 32296183]; LIPH (IntAct/BioGRID) [PMID 26186194, 28514442]; MAD2L2 (IntAct/BioGRID) [PMID 25416956]; MAGEA9 (BioGRID) [PMID 33961781]; MAGEA9B (BioGRID) [PMID 33961781].
CAMK2B interacts with MAP10 (BioGRID) [PMID 33961781]; MAP3K2 (IntAct/BioGRID) [PMID 32707033]; MAPT (IntAct) [PMID 32812023, 35063084]; MCM5 (BioGRID) [PMID 33961781]; MED18 (IntAct/BioGRID) [PMID 25416956]; MEOX2 (BioGRID) [PMID 32296183]; MGAT5B (BioGRID) [PMID 25416956]; MORF4L1 (IntAct/BioGRID) [PMID 25416956, 32296183]; MORF4L2 (IntAct/BioGRID) [PMID 32296183]; MRPL11 (IntAct/BioGRID) [PMID 25416956, 32296183]; MVP (BioGRID) [PMID 24722188]; MYO1B (BioGRID) [PMID 36736316]; NAA11 (BioGRID) [PMID 33961781]; NCOR2 (BioGRID) [PMID 22888005]; NDUFA8 (IntAct/BioGRID) [PMID 26186194, 28514442, 33961781]; NF1 (BioGRID) [PMID 36736316]; NINL (IntAct/BioGRID) [PMID 26638075]; NR3C1 (BioGRID) [PMID 33961781]; NUFIP1 (IntAct/BioGRID) [PMID 26186194, 28514442, 33961781]; NUP43 (BioGRID) [PMID 33961781]; OGT (IntAct/BioGRID) [PMID 32707033]; PADI4 (BioGRID) [PMID 33961781]; PALD1 (BioGRID) [PMID 33961781]; PCNA (IntAct) [PMID 26030842]; PDE4A (IntAct/BioGRID) [PMID 32707033].
CAMK2B interacts with PHKB (IntAct/BioGRID) [PMID 25416956, 36736316]; PIGH (BioGRID) [PMID 33961781]; PKM (IntAct) [PMID 24606918]; PKN3 (IntAct/BioGRID) [PMID 32707033]; PLCB3 (HPRD) [PMID 11325525]; PLEKHA4 (BioGRID) [PMID 31091453]; PNKP (IntAct/BioGRID) [PMID 32296183]; PNMA2 (IntAct/BioGRID) [PMID 32707033]; POLR3C (IntAct/BioGRID) [PMID 32296183]; POM121 (BioGRID) [PMID 33961781]; POM121C (BioGRID) [PMID 33961781]; POP5 (IntAct/BioGRID) [PMID 25416956]; PPP2CA (BioGRID) [PMID 36736316]; PPP2CB (BioGRID) [PMID 36736316]; PRKAG2 (BioGRID) [PMID 33961781]; PRNP (IntAct/BioGRID) [PMID 29791485]; QARS1 (BioGRID) [PMID 33961781]; RAP2B (IntAct/BioGRID) [PMID 25416956, 32296183]; RBFOX2 (IntAct/BioGRID) [PMID 25416956]; RBM42 (IntAct/BioGRID) [PMID 28514442, 33961781]; RBM8A (BioGRID) [PMID 36736316]; RBPMS (IntAct/BioGRID) [PMID 25416956]; RDH8 (BioGRID) [PMID 33961781]; RNF4 (IntAct/BioGRID) [PMID 32296183]; RPL11 (IntAct/BioGRID) [PMID 25416956].
CAMK2B interacts with RRAD (HPRD) [PMID 9115241]; RXRG (BIND/BioGRID/HPRD) [PMID 15604093]; SEMA4G (IntAct/BioGRID) [PMID 25416956]; SH2D1A (BioGRID) [PMID 36736316]; SHANK3 (IntAct/BioGRID) [PMID 21653829]; SHISA6 (BioGRID) [PMID 33961781]; SLMAP (IntAct/BioGRID) [PMID 32707033]; SMYD3 (IntAct/BioGRID) [PMID 21988832]; SOX9 (IntAct) [PMID 12810722]; SPRYD7 (IntAct/BioGRID) [PMID 25416956]; STRN (IntAct/BioGRID) [PMID 32707033, 33961781]; STRN3 (IntAct/BioGRID) [PMID 32707033]; STRN4 (IntAct/BioGRID) [PMID 32707033]; TANK (IntAct/BioGRID) [PMID 30561431]; THRB (BIND/BioGRID/HPRD) [PMID 15604093]; TKT (IntAct/BioGRID) [PMID 28514442, 33961781]; TNPO2 (IntAct/BioGRID) [PMID 32296183]; TNPO3 (IntAct/BioGRID) [PMID 32296183]; TRAPPC2L (BioGRID) [PMID 33961781]; TRAT1 (BioGRID) [PMID 33961781]; TTC5 (IntAct/BioGRID) [PMID 25416956, 32296183]; TTLL1 (BioGRID) [PMID 33961781]; VARS1 (IntAct) [PMID 32296183]; VCPIP1 (BioGRID) [PMID 33961781]; WDR5B (BioGRID) [PMID 33961781].
CAMK2B interacts with YWHAB (BioGRID) [PMID 12619878]; ZBTB32 (IntAct/BioGRID) [PMID 26871637]; ZMYM5 (IntAct/BioGRID) [PMID 32296183]; ZNF397 (BioGRID) [PMID 33961781]; ZNF764 (BioGRID) [PMID 33961781]; ZNF843 (IntAct/BioGRID) [PMID 28514442, 33961781]; ZSCAN1 (BioGRID) [PMID 33961781].